# Human adenovirus 12

Organism: Homo sapiens
Source: Harmonizome dataset Virus MINT Protein-Virus Interactions
Set type: virus
Association: protein-virus associations from curated protein interaction studies
Measurement: association by literature curation

Genes (13):
ATF1, CITED1, CREB1, CREBBP, CXADR, DAXX, EP300, POU5F1, PRKAR1A, PRKAR2A, PRKAR2B, PSMC5, YY1
